Transcription factor: SP9 (Sp9 transcription factor)
Species: Homo sapiens
Database: ChEA3 tissue library, all tissues
Content: genes co-expressed with the factor in samples of this tissue

Co-expressed genes (300):
DLX2 HOXD11 DLX1 DLX5 GFRAL MLLT11 ATAT1 PODNL1 ZFP14 RTN1 FAM110B GAD1 CRMP1 AKAP7 TAGLN3 EPHA5 PJA1 DLX6 VSTM2A FEZ1 MKRN3 SLC32A1 NRXN3 ACTG1P1 HSDL1
ST8SIA5 JPT1 RP11-58A17.3 ZBTB3 TERF2IP GNG2 TRO CERS5 ACTL6B LHFPL3 LHX6 RBFOX2 NXPH1 ZNF725P ZNF300 RUSC2 MAGED4B NREP PPP2R1A ZNF90P2 PFN2 BMERB1 RAB33A TUBB2B TUBB2BP1
FXYD6 RTN3 GSTA4 SIAH1 PDZRN4 RP11-397P13.6 PAFAH1B3 REEP1 YWHAQ BMP3 INA TUBB2A MRFAP1L1 C18orf32 SOX4 RP11-17M15.2 WASF1 NT5C3B RPS8 TCF4 ATP6V0E2 DRAXIN AC002056.3 MAPK10 DPF1
KLF7 PDE1A FNBP1L RP11-927P21.12 WDR47 HOXC11 JAKMIP2 USP11 RPL19P20 DPYSL5 ZNF713 GDAP1L1 BOLA2P3 DMRT2 HECTD2 SOX11 STMN1 TUBB3 BLCAP RPS7P13 KDM5B MACROH2A2 AKAP5 GJA9 NSG1
ATXN7L3B ADGRV1 GDAP1 RP11-6J24.3 HMGB1P39 RP11-16E18.1 ESPNP KLHL7 DCLK2 SSBP2 AC092106.1 TGFBR3L TUBA1A TMEM35A COPS7B HSF2 SLC19A2 MAP2 AC009299.5 ARX PCDHA8 ZBTB17 NUDT11 PCDHA6 RP11-835E18.4
MTCL3 GAD2 CEP170 CTNNA2 BRINP2 PAK5 NAP1L3 NOL4 ZNF536 RP1-152L7.8 SPACDR RP11-599B13.6 SLC16A14 NECAP1 RCN2 SETBP1 RP11-190G13.4 TDRKH GRIA1 AC007906.1 KBTBD6 RBM8A ZNF462 VBP1 ADGRB3
PLS3 RTL8A RPL19P14 HMG20A CSRNP3 CTD-3105H18.4 ZNF254 ZNF580 RAB2A GRIA4 MPP2 CETN4P GPRASP2 IGLV5-52 FAM228A ZEB2 PGAP1 EID1 SHCBP1L TRAPPC2B BTF3L4 PXYLP1 ZNF703 KIFAP3 ASCL1
KIF3A CD200 CTD-2554C21.1 CTC-559E9.6 MVB12B RP11-270M14.1 ZNF16 RP11-5P18.10 NEDD8-MDP1 WDR5 COQ7 MARCHF6 SRGAP3 LY6H ADAT3 KLF7P1 FILIP1 NYAP2 POMT1 MBIP ZSCAN5A WSB1 LINC02693 ZNF564 SLC6A1
NPY2R MTSS1 MAGED1 RNF126 PAPSS1 PODXL2 PRR5-ARHGAP8 IP6K2 BRD3 MAST1 ZNF503 AKR1B15 PDCD6IPP2 CTD-2262B20.1 PCSK1N NKX2-4 DHX30 KMT2E TDRD6 PNMA1 DBN1 KLC1 PAPOLG RP1-37E16.12 PRMT2
NOL4L FOXC1 ITFG1 DSCAML1 RP11-349N19.2 ANKRD12 CCDC112 AKIRIN2 RUFY2 DNAH10OS CH17-472G23.1 GLUD1P3 MYEF2 CCDC88A TMEM198 ZNF70 VPS72 ABHD17AP4 MAGEH1 RAB1A PDZD11 MAGED4 DYNC1I2 DNAJC18 CXADR
MTMR9LP PCDHB2 ZNF879 RP11-15K19.2 RDH8 THAP2 POU3F3 CLASP2 SOX6 ACKR3 STK31 CALCB CARMIL3 RAB3IP ST7 ASMT MOAP1 RP11-344E13.1 CEP170P1 SMARCE1 USP30 CHTOP LIPI DHPS TRIM36
RUFY3 DISP3 AASDHPPT PSPHP1 MAD2L2 DTD1 ROBO2 MPPED2 PLA2G2C CDK5R1 FAM218A RP11-539G18.1 NXPH2 HOXD1 TTC3 RP11-208G20.2 EPHA3 AK3P3 PMS1 EEF1A1P31 ARMH4 CDKN2AIP RP11-481K9.4 CENPV PIK3R3
